# PPP5C

Organism: Homo sapiens
Source: miEAA, miRTarBase mature

microRNAs (3):
- hsa-miR-99b-3p
- hsa-miR-155-5p
- hsa-miR-615-3p
